# ARL6IP4

Organism: Homo sapiens
Source: Harmonizome dataset Pathway Commons Protein-Protein Interactions
Set type: interacting protein
Association: protein-protein associations from low-throughput or high-throughput protein-protein interaction data
Measurement: association by data aggregation

ADP-ribosylation factor-like 6 interacting protein 4.  (NCBI Entrez Gene Database, 51329)

Genes (9):
- FOS (Fos proto-oncogene, AP-1 transcription factor subunit)
- IKBKG (inhibitor of nuclear factor kappa B kinase regulatory subunit gamma)
- ARL6 (ARF like GTPase 6)
- ETS1 (ETS proto-oncogene 1, transcription factor)
- SRPK2 (SRSF protein kinase 2)
- SRPK1 (SRSF protein kinase 1)
- UBC (ubiquitin C)
- HNF4A (hepatocyte nuclear factor 4 alpha)
- CSNK2A1 (casein kinase 2 alpha 1)

Link: http://www.ncbi.nlm.nih.gov/gene/51329
